PD138938
Homo sapiens, Probes & Drugs

Targets (4):
- CAVIN4 (caveolae associated protein 4): covalent
- MURB: covalent
- MURD: covalent
- MURE: covalent
